Organism: Homo sapiens
Source: ChEA3 tissue library, osteoblast
Content: genes co-expressed with the factor in samples of this tissue

Co-expressed genes (300):
FAM53C, ZNF48, IP6K1, RBM23, NPLOC4, AEN, ARFGAP2, L3MBTL2, ILRUN, ZNF689, MTA2, NONO, KLHDC3, DHX8, GPR162, ARAP2, MOCS3, SNAP47, XRN2, VPS33A, ARRB1, THAP4, SENP3, NUP98, NUP93,
IRF2BP1, MRPS27, TAF6L, DHX30, MYRF, AMBRA1, CCDC134, SALL2, EFTUD2, RCL1, TP53, TBL3, PRMT7, PSMD3, RNF40, ATG7, DDX28, ZNF79, QARS, ELAC2, PFAS, GTF3C5, RTCB, RAB39A, C12orf43,
SCN4B, EIF3D, SHF, THEM6, SF3B3, CNP, LARGE2, TFIP11, RACK1, EIF4A1, DFFA, ZNF410, XAB2, PIK3CD, DDB1, NLRP3, CTPS2, RP11-544M22.13, SMG5, TUBGCP2, PGAM5, CLPB, TYW2, VPS51, ZYG11A,
RASSF10, AC243790.1, ALOX5, DVL2, IL2RB, SHMT1, SNRNP40, CCT3, IMPDH2, SH3BP1, INTS9, F11R, ATG2A, GRHL3, JUP, CIAPIN1, CMTR1, EXOC7, ZNF552, ATPAF2, GRWD1, INPP5D, AAR2, HCAR3, POLDIP2,
KCNAB3, SINHCAF, TNFRSF8, KANSL2, NUP210, BAP1, GTPBP1, LSG1, ARIH2, GEMIN4, XRCC6, TRMT2B, UNG, TTLL4, CHMP1A, ALDH16A1, DRG2, AP5S1, TUBB4A, ZNF496, DIS3L2, APEH, UQCC1, ADSL, TRIM28,
CLUH, PRPF19, GART, SOX7, EEF1G, ZSCAN2, ABI3, TKT, ACTR1A, PRMT1, OR7E11P, UBOX5, CSAG2, CAMK2G, SDHA, CDH5, SARS2, SPANXA1, SPANXA2, NMT1, PKN3, NFE2L3, PDCD2L, SHPK, GYG2,
TEX10, CKMT1A, DNM2, NAIF1, FOXA3, HACL1, ACO1, EEF1A1, RPUSD1, FASTKD4, CYP2S1, TRAP1, SMARCB1, GOLT1A, MTCH1, DHX37, UIMC1, GOT2, TMCC3, LPAR3, TEX14, PTDSS2, TNIP1, NDUFV1, UCP2,
TMEM86A, TRIM27, ST8SIA6, RNF19B, PATZ1, KBTBD4, HPCAL4, EMILIN3, JMJD7, MX1, CPVL, USP39, CPNE1, MICU1, TOP3A, INAVA, NLE1, SPATA2L, UQCRC1, IFNLR1, PRMT5, NUP85, HES7, GUCD1, MTMR14,
MRPL49, ACOD1, TMEM215, FAM163A, GABPB1, CDK4, ZDHHC22, EFNA1, MICB, LRRC20, CCT7, CSTF1, UCP1, PUF60, KLHL25, MFSD6L, MCRS1, BIN1, SPAG11A, CLDN5, IKBKE, MCM2, GTF3C2, FMNL1, INTS4,
UBB, CADM4, ANAPC5, FAF1, RASGEF1C, BOP1, UNC45A, KATNB1, GABRD, SIRPG, DPF2, RPUSD2, NUP88, FLI1, DRD2, NELFCD, ZNF687, ABCF2, NFYC, FPR1, NOP2, TESK2, TRUB2, AIF1L, PLEKHB1,
DENND1C, CACNG6, THOC5, FASN, KDM1A, PRKCQ, PPIF, CDC23, SLFN13, POLR1B, EIF4A3, SNX17, NRGN, PALB2, SLC25A3, DDX56, PLCXD2, MAF1, VGF, AGBL5, RPS6KA1, SCO1, PPP1CA, PSMD11, XXBAC-BPG181B23.6,
GPS1, HID1, ILF2, RPL7L1, TTLL12, CD2BP2, USP43, RPL4, TMEM183A, GPATCH3, CNOT10, PTGES2, RCC1, FAM169A, AHCY, TUBA1B, OAS3, RHBDL3, APH1A, MRPL38, ZNF584, DCAF11, RUVBL1, SPINDOC, TSEN54

Transcription factor: ZNF346 (zinc finger protein 346)
